short bipolar mitotic spindle during metaphase
Schizosaccharomyces pombe, PomBase single-locus phenotype annotations

A spindle phenotype in which the mitotic spindle is shorter than normal during metaphase.

Identifier: FYPO:0004395
Synonyms: decreased mitotic spindle length during metaphase; short mitotic spindle during metaphase; short mitotic spindle during metaphase during vegetative growth; short mitotic spindles during metaphase; short spindle during mitotic metaphase
Parent terms: is a short bipolar mitotic spindle

Genes whose perturbation gives this phenotype (4):
- ase1 (antiparallel microtubule cross-linking factor Ase1): ase1delta (deletion, microscopy) PMID:32723864; ase1delta (deletion, microscopy) PMID:15689489; ase1delta (deletion, microscopy) PMID:24239120
- cdc48 (AAA family ATPase CDC48): cdc48-353 (amino_acid_mutation, Not assayed or wild type, microscopy) PMID:35320724
- pkl1 (kinesin-14 family minus-end directed microtubule motor Pkl1): pkl1delta (deletion, microscopy) PMID:24239120
- klp9 (kinesin-6 family microtubule motor protein Klp9): klp9delta (deletion, microscopy) PMID:22264609
